Organism: Saccharomyces cerevisiae S288C
Source: Gene Ontology annotations
Aspect: biological process
Evidence codes: IBA biological aspect of ancestor; IDA direct assay; IMP mutant phenotype

Genes annotated directly (6):
- MPH1 (3'-5' DNA helicase): involved in, IMP PMID:42014705
- RAP1 (DNA-binding transcription factor RAP1): involved in, IDA PMID:9020083; IMP PMID:9020083; IBA
- RFA1 (replication factor A subunit protein RFA1): involved in, IMP PMID:22354040
- RFA2 (Rfa2p): involved in, IMP PMID:22354040
- RFA3 (Rfa3p): involved in, IMP PMID:22354040
- TBF1 (Tbf1p): involved in, IDA PMID:17917674; IBA

Further genes annotated to more specific terms (14):
- CDC13 (telomere-binding protein CDC13)
- EST1 (Est1p)
- EST2 (telomerase reverse transcriptase)
- EST3 (telomerase subunit EST3)
- GAR1 (H/ACA snoRNP pseudouridylase subunit GAR1)
- HEK2 (Hek2p)
- LCD1 (Lcd1p)
- OGG1 (8-oxoguanine glycosylase OGG1)
- RAD50 (MRX complex DNA-binding subunit)
- RIF2 (Rif2p)
- TEL2 (Tel2p)
- TEN1 (Ten1p)
- TLC1 (ncRNA)
- TOP3 (DNA topoisomerase 3)

GO term: telomere maintenance via telomere lengthening
Any process that contributes to the maintenance of proper telomeric length and structure by affecting and monitoring the activity of telomeric proteins and lengthening the telomeric DNA.
Identifier: GO:0010833
Parent terms: is a telomere maintenance
Child terms with annotated genes: telomere maintenance via telomerase (17)
